# Ccdc82

Organism: Mus musculus
Source: miEAA, miRTarBase mature

microRNAs (18):
mmu-miR-1983, mmu-miR-3074-5p, mmu-miR-3086-3p, mmu-miR-3971, mmu-miR-412-3p, mmu-miR-448-3p, mmu-miR-466f-3p, mmu-miR-467f, mmu-miR-669a-3-3p, mmu-miR-669a-3p, mmu-miR-669f-3p, mmu-miR-669h-3p, mmu-miR-669i, mmu-miR-669j, mmu-miR-669k-3p, mmu-miR-669o-3p, mmu-miR-878-3p, mmu-miR-881-3p
